MP_TRABECULA_CARNEA_HYPOPLASIA
Mus musculus, MSigDB 2026.2.Mm, Mammalian Phenotype Ontology

decrease in the number of normal cells in normal arrangement in the supporting bundles of muscular fibers lining the walls of the ventricles of the heart, typically resulting in decreased size

Exact source: MP:0000295

Members (46):
- Notch1 (notch 1)
- Rxra (retinoid X receptor alpha)
- Jarid2 (jumonji and AT-rich interaction domain containing 2)
- Tgfbr3 (transforming growth factor, beta receptor III)
- Myl7 (myosin, light polypeptide 7, regulatory)
- Foxh1 (forkhead box H1)
- Mecom (MDS1 and EVI1 complex locus)
- Gys1 (glycogen synthase 1, muscle)
- Mef2c (myocyte enhancer factor 2C)
- Tgfb2 (transforming growth factor, beta 2)
- Rbpj (recombination signal binding protein for immunoglobulin kappa J region)
- Mospd3 (motile sperm domain containing 3)
- Calr (calreticulin)
- Pdlim3 (PDZ and LIM domain 3)
- Med24 (mediator complex subunit 24)
- Shc1 (src homology 2 domain-containing transforming protein C1)
- Nrg1 (neuregulin 1)
- Slc8a1 (solute carrier family 8 (sodium/calcium exchanger), member 1)
- Itgav (integrin alpha V)
- Ttn (titin)
- Txnrd2 (thioredoxin reductase 2)
- Dll4 (delta like canonical Notch ligand 4)
- Tead1 (TEA domain family member 1)
- Ubp1 (upstream binding protein 1)
- Ncoa6 (nuclear receptor coactivator 6)
- Men1 (multiple endocrine neoplasia 1)
- Lats2 (large tumor suppressor 2)
- Zfp36l1 (zinc finger protein 36, C3H type-like 1)
- Fadd (Fas associated via death domain)
- Megf8 (multiple EGF-like-domains 8)
- Med1 (mediator complex subunit 1)
- Wasf2 (WASP family, member 2)
- Nodal (nodal growth differentiation factor)
- Mycn (Mycn proto-oncogene, bHLH transcription factor)
- Ankrd17 (ankyrin repeat domain 17)
- Fgf16 (fibroblast growth factor 16)
- Pkp2 (plakophilin 2)
- Mapk7 (mitogen-activated protein kinase 7)
- Grk2 (G protein-coupled receptor kinase 2)
- Rbp4 (retinol binding protein 4, plasma)
- Map3k3 (mitogen-activated protein kinase kinase kinase 3)
- Smyd1 (SET and MYND domain containing 1)
- Jup (junction plakoglobin)
- Bmp10 (bone morphogenetic protein 10)
- Wnk1 (WNK lysine deficient protein kinase 1)
- Csnk2a1 (casein kinase 2, alpha 1 polypeptide)
